Organism: Homo sapiens
Source: ChEA3 tissue library, cervix
Content: genes co-expressed with the factor in samples of this tissue

Co-expressed genes (300):
CFHR4 DCAF4L2 TLCD4 PPM1H RAVER2 ABCG2 EML4 ZZZ3 RO60 PRKAA2 SRGAP2C CCSAP RP4-714D9.4 MTF2 CDON USP33 POTEF SSX6P NLGN4X CXADRP3 STK26 ITGB3BP ACADM ROCK2 PIEZO2
RP13-492C18.2 SASS6 LPGAT1 SH3GL2 TMEM170B RP13-492C18.1 AC096949.1 AC005255.3 PTP4A2 SSX9P ALG9 TEX15 PDE4D CCDC18 MAGEB2 IGHVII-43-1D PHIP PRKD3 SOHLH2 PDK3 STOX2 RP3-405J10.5 RP11-296O14.2 NVL SSX2
RP11-384B12.3 LIN54 EXO1 RP11-30H9.1 RLIM AC091492.2 NANOGP6 TPR EIF2S3 IGHVIII-44 RAC1P9 CDYL2 MORF4L1P4 POTEKP RP11-477E3.2 ZNF121 TOR1AIP2 RP11-78F17.3 SSX2B PLCL2 MTCO1P1 SLC35A3 PANK3 EFCAB7 ABCD3
TGFBR1 RP11-433A19.2 ANKRD26 SPDYA ARHGAP21 PAICSP6 MYSM1 FRG1GP ATP5F1AP10 THOC1 RPL7P49 RP11-255E6.5 MPP7 SNRPGP4 TRMT13 RP5-862P8.2 RP11-484D2.3 LANCL1 KITLG CENPF PKN2 OR1F12P TM2D1 YOD1 TPD52L1
CTAGE3P BOD1L1 ZFX FAM217A ZC3H11A NADK2 SNRNP48 TRIM33 MTERF2 SUCLA2P3 NDUFB1P2 ZRANB2 PNKDP1 RP11-57A24.2 MCF2 AC069063.1 EEF1B2P5 JMY MYLK3 ZNF326 WWC2 ATF1P1 DNAJC6 RP3-415N12.1 LRP6
LIFR GAGE2A METTL8P1 MPHOSPH9 RPS20P4 ZGRF1 USP1 PDCD4 ACSBG2 TRIM24 DMXL1 JAK1 SIPA1L2 RP11-116O11.2 PPARGC1A RP11-712B9.6 DUSP16 HLA-Z RP11-474D14.2 GAGE13 PTAR1 RNF169 HAUS6 SSX2IP BCL2
RP5-849H19.2 BCKDHB GCNT2 MRPL42 SBNO1 DBT GFOD1 TYW3 ZNF37A LGR4 PTGR2 RPGRIP1L ATP7B SNAP25 RBM26 RANBP3L MTRNR2L12 SYDE2 RP4-675G8.3 GYPA MKLN1 PRELID3B ENPEP ATAD5 SERBP1
MALT1 COX6CP17 ZNF831 PALS2 USP25 LUC7L3 RP11-206L10.17 SSX3 RP11-203L2.3 RNPC3 VWA8 RP11-181D18.4 ELOCP19 KLHL11 FUBP1 HOXD10 NR2C1 PTPN4 SNTB2 GKAP1 SMIM18 RPL31P59 STMN1P1 RP11-462B18.3 JTBP1
RHEBP1 TLCD4-RWDD3 DENND5B AC074290.1 DPH5 TMPRSS11CP IGHVIV-44-1 GAGE12J HLTF METTL21AP1 RP11-560B16.5 CHML RMND5A LRRC58 PLK2 MRPS30 RTCA CTC-327F10.1 XRCC2 MTRF1 DENND11 SNRPEP9 AC013267.1 SRSF11 THOC2
RP11-777F6.3 PATJ ZNF749 PON2 SLF1 TENT5C CARMIL1 SAMD8 PRTG VCPIP1 RHOT1 APC MRE11 FBXO43 RP11-568G11.4 PNISR ZNF451 TCERG1 MTR CDC42P3 ZBTB33 POLG2 HMGB3P9 UBN2 NDUFB4P6
LGSN GPSM2 RPS20P15 SERPINI1 NUFIP2 RP11-365O16.5 TEX56P FBXO22 PPEF1 CEP290 CEP57 PURA RP11-108K3.5 DOCK7 DNAH6 MTCO1P55 LIN7C CLHC1 RP11-337A23.5 TTC21B EEF1AKMT2 BRWD1 RP11-886H22.1 OR2D2 PPP1R15B
RP11-737O24.3 ENAH PDE7A AGTPBP1 ZNF644 RPL13AP5 RBAK CEACAMP1 PAXBP1 FCF1P5 CACUL1 FARP1 LCORL TAS2R3 TDRD3 MASTL CTC-360J11.4 SOCS6 HNRNPU RPL7L1P12 CMC2 MAGI3 MTRNR2L1 TEX19 PTCD3

Transcription factor: NFIA (nuclear factor I A)
